GO term: apelin receptor activity
Species: Xenopus tropicalis
Database: Gene Ontology annotations
Description: Combining with the peptide apelin to initiate a change in cell activity.
Identifier: GO:0060182
Parent terms: is a G protein-coupled peptide receptor activity
Aspect: molecular function
Evidence codes: ISS sequence or structural similarity

Genes annotated directly (1):
- aplnr (apelin receptor): enables, ISS
